Organism: Homo sapiens
Source: miEAA, miRBase Seed family mature

microRNAs (2):
- hsa-miR-1295b-5p
- hsa-miR-1912-3p

microRNA set: ACCCAGA
